Phenotype: rachis absent
Species: Caenorhabditis elegans
Database: WormBase phenotype annotations
Description: The nucleus-free core of germline cytoplasm in the gonad is missing.
Identifier: WBPhenotype:0001942
Parent terms: is a rachis morphology variant

Genes whose perturbation gives this phenotype (89):
- rike-1 (RING-type domain-containing protein): (RNAi) WBPaper00038381
- F28C6.11 (ncRNA): (RNAi) WBPaper00038381
- mog-5 (putative pre-mRNA-splicing factor ATP-dependent RNA helicase mog-5): (RNAi) WBPaper00038381
- hsp-1 (Heat shock protein hsp-1): (RNAi) WBPaper00038381
- csn-6 (COP9 signalosome complex subunit 6): (RNAi) WBPaper00038381
- vps-4 (vesicle-fusing ATPase): (RNAi) WBPaper00038381
- pas-4 (Proteasome subunit alpha type-7): (RNAi) WBPaper00038381
- rps-10 (Plectin/eS10 N-terminal domain-containing protein): (RNAi) WBPaper00038381
- rps-8 (Small ribosomal subunit protein eS8): (RNAi) WBPaper00038381
- E03H4.8 (COPA/B second beta-propeller domain-containing protein): (RNAi) WBPaper00038381
- K11H12.13 (ncRNA): (RNAi) WBPaper00038381
- copb-1 (Coatomer subunit beta): (RNAi) WBPaper00038381
- eftu-2 (Tr-type G domain-containing protein): (RNAi) WBPaper00038381
- pars-1 (proline--tRNA ligase): (RNAi) WBPaper00038381
- rps-7 (Small ribosomal subunit protein eS7): (RNAi) WBPaper00038381
- K11H12.12 (ncRNA): (RNAi) WBPaper00038381
- arf-5 (ADP-ribosylation factor): (RNAi) WBPaper00038381
- rpn-7 (26S proteasome non-ATPase regulatory subunit 6): (RNAi) WBPaper00038381
- C03H5.10 (ncRNA): (RNAi) WBPaper00038381
- gld-1 (Female germline-specific tumor suppressor gld-1): (RNAi) WBPaper00038381
- snr-5 (putative small nuclear ribonucleoprotein F): (RNAi) WBPaper00038381
- rplp-0 (Large ribosomal subunit protein uL10): (RNAi) WBPaper00038381
- eif-3.I (Eukaryotic translation initiation factor 3 subunit I;Serine-threonine kinase receptor-associated protein): (RNAi) WBPaper00038381
- rpl-15 (Large ribosomal subunit protein eL15): (RNAi) WBPaper00038381
- rpl-39 (Large ribosomal subunit protein eL39): (RNAi) WBPaper00038381
- cap-1 (F-actin-capping protein subunit alpha): (RNAi) WBPaper00038381
- rpn-6.1 (putative 26S proteasome regulatory subunit rpn-6.1): (RNAi) WBPaper00038381
- eef-1A.1 (Elongation factor 1-alpha): (RNAi) WBPaper00038381
- pbs-5 (Proteasome subunit pbs-5): (RNAi) WBPaper00038381
- rpt-4 (putative 26S proteasome regulatory subunit 10B): (RNAi) WBPaper00038381
- rpn-1 (26S proteasome non-ATPase regulatory subunit 2): (RNAi) WBPaper00038381
- rpl-17 (Large ribosomal subunit protein uL22): (RNAi) WBPaper00038381
- copa-1 (Coatomer subunit alpha): (RNAi) WBPaper00038381
- inx-9 (Innexin): (RNAi) WBPaper00038381
- cdk-1 (Cyclin-dependent kinase 1): (RNAi) WBPaper00038381
- tbg-1 (Tubulin gamma chain): (RNAi) WBPaper00038381
- rpt-3 (putative 26S proteasome regulatory subunit 6B): (RNAi) WBPaper00038381
- rps-19 (Small ribosomal subunit protein eS19): (RNAi) WBPaper00038381
- inx-8 (Innexin-8): (RNAi) WBPaper00038381
- uba-1 (E1 ubiquitin-activating enzyme): (RNAi) WBPaper00038381
- cyb-3 (G2/mitotic-specific cyclin-B3): (RNAi) WBPaper00038381
- rpt-1 (26S proteasome regulatory subunit 7): (RNAi) WBPaper00038381
- rps-3A (Small ribosomal subunit protein eS1): (RNAi) WBPaper00038381
- snr-7 (putative small nuclear ribonucleoprotein G): (RNAi) WBPaper00038381
- lpin-1 (LNS2/PITP domain-containing protein): (RNAi) WBPaper00038381
- ubq-2 (Ubiquitin): (RNAi) WBPaper00038381
- mup-4 (Transmembrane matrix receptor MUP-4): (RNAi) WBPaper00038381
- vha-11 (V-type proton ATPase subunit C): (RNAi) WBPaper00038381
- Y57E12AL.6 (uncharacterized protein): (RNAi) WBPaper00038381
- rpl-26 (Large ribosomal subunit protein uL24): (RNAi) WBPaper00038381
- rpl-12 (Large ribosomal subunit protein uL11): (RNAi) WBPaper00038381
- snr-6 (putative small nuclear ribonucleoprotein E): (RNAi) WBPaper00038381
- snr-1 (Small nuclear ribonucleoprotein Sm D3): (RNAi) WBPaper00038381
- pas-6 (Proteasome subunit alpha type-1): (RNAi) WBPaper00038381
- rps-26 (Small ribosomal subunit protein eS26): (RNAi) WBPaper00038381
- nsf-1 (Vesicle-fusing ATPase): (RNAi) WBPaper00038381
- F28D1.13 (ncRNA): (RNAi) WBPaper00038381
- chs-1 (Chitin synthase chs-1): (RNAi) WBPaper00038381
- ran-2 (Ran GTPase-activating protein 2): (RNAi) WBPaper00038381
- Y48G8AL.7 (Origin recognition complex subunit 6): (RNAi) WBPaper00038381
- ubq-1 (Ubiquitin-related): (RNAi) WBPaper00038381
- sec-12 (WD_REPEATS_REGION domain-containing protein): (RNAi) WBPaper00038381
- snap-1 (Alpha-soluble NSF attachment protein;C2H2-type domain-containing protein): (RNAi) WBPaper00038381
- C05C8.7 (mannose-6-phosphate isomerase): (RNAi) WBPaper00038381
- nmt-1 (Glycylpeptide N-tetradecanoyltransferase;putative glycylpeptide N-tetradecanoyltransferase): (RNAi) WBPaper00038381
- rpn-3 (26S proteasome non-ATPase regulatory subunit 3): (RNAi) WBPaper00038381
- snr-4 (putative small nuclear ribonucleoprotein Sm D2): (RNAi) WBPaper00038381
- fasn-1 (Fatty acid synthase): (RNAi) WBPaper00038381
- trcs-2 (TRansport of membrane to Cell Surface): (RNAi) WBPaper00038381
- pas-5 (Proteasome subunit alpha type-5): (RNAi) WBPaper00038381
- cmd-1 (Calmodulin;EF-hand domain-containing protein): (RNAi) WBPaper00038381
- erfa-1 (Eukaryotic peptide chain release factor subunit 1): (RNAi) WBPaper00038381
- C37C3.2 (Eukaryotic translation initiation factor 5): (RNAi) WBPaper00038381
- lars-1 (Leucine--tRNA ligase): (RNAi) WBPaper00038381
- rps-23 (Small ribosomal subunit protein uS12): (RNAi) WBPaper00038381
- rpn-2 (26S proteasome non-ATPase regulatory subunit 1): (RNAi) WBPaper00038381
- rpl-31 (Large ribosomal subunit protein eL31): (RNAi) WBPaper00038381
- sar-1 (Small COPII coat GTPase SAR1): (RNAi) WBPaper00038381
- rpl-10a (Large ribosomal subunit protein uL1): (RNAi) WBPaper00038381
- ZC434.4 (Ribosomal RNA-processing protein 7 homolog): (RNAi) WBPaper00038381
- pbs-1 (Proteasome subunit beta): (RNAi) WBPaper00038381
- eif-3.C (Eukaryotic translation initiation factor 3 subunit C): (RNAi) WBPaper00038381
- pcf-11 (CID domain-containing protein;Polyadenylation and cleavage factor homolog 11): (RNAi) WBPaper00038381
- fib-1 (rRNA 2'-O-methyltransferase fibrillarin): (RNAi) WBPaper00038381
- cdc-25.1 (M-phase inducer phosphatase cdc-25.1): (RNAi) WBPaper00038381
- noca-1 (Non-centrosomal microtubule array protein 1): (RNAi) WBPaper00038381
- eif-2beta (Eukaryotic translation initiation factor 2 subunit 2): (RNAi) WBPaper00038381
- rps-9 (Small ribosomal subunit protein uS4): (RNAi) WBPaper00038381
- pbs-2 (Proteasome subunit beta): (RNAi) WBPaper00038381
